activin binding
Danio rerio, Gene Ontology annotations

Binding to activin, a dimer of inhibin-beta subunits.

Identifier: GO:0048185
Parent terms: is a protein-containing complex binding
Aspect: molecular function
Evidence codes: IBA biological aspect of ancestor

Genes annotated directly: enables, IBA (5):
fsta acvr1ba acvr1bb tgfbr2l acvr2bb
